Organism: Homo sapiens
Source: Alliance of Genome Resources disease annotations
Evidence codes: IAGP association of genotype and phenotype; IEA electronic annotation; IEP expression pattern

Associated genes (17):
- GNA11 (G protein subunit alpha 11): implicated via orthology, IEA based on GPA1 (Sce)
- GNA12 (G protein subunit alpha 12): implicated via orthology, IEA based on GPA1 (Sce)
- GNA13 (G protein subunit alpha 13): implicated via orthology, IEA based on GPA1 (Sce)
- GNA14 (G protein subunit alpha 14): implicated via orthology, IEA based on GPA1 (Sce)
- GNA15 (G protein subunit alpha 15): implicated via orthology, IEA based on GPA1 (Sce)
- GNAI1 (G protein subunit alpha i1): implicated via orthology, IEA based on GPA1 (Sce)
- GNAI2 (G protein subunit alpha i2): implicated via orthology, IEA based on GPA1 (Sce)
- GNAI3 (G protein subunit alpha i3): implicated via orthology, IEA based on GPA1 (Sce)
- GNAL (G protein subunit alpha L): implicated via orthology, IEA based on GPA1 (Sce)
- GNAO1 (G protein subunit alpha o1): implicated via orthology, IEA based on GPA1 (Sce)
- GNAQ (G protein subunit alpha q): implicated via orthology, IEA based on GPA1 (Sce)
- GNAS (GNAS complex locus): implicated, IAGP
- GNAT1 (G protein subunit alpha transducin 1): implicated via orthology, IEA based on GPA1 (Sce)
- GNAT2 (G protein subunit alpha transducin 2): implicated via orthology, IEA based on GPA1 (Sce)
- GNAT3 (G protein subunit alpha transducin 3): implicated via orthology, IEA based on GPA1 (Sce)
- GNAZ (G protein subunit alpha z): implicated via orthology, IEA based on GPA1 (Sce)
- IGFBP3 (insulin like growth factor binding protein 3): marker, IEP PMID:16720661

Disease: McCune Albright syndrome
A syndrome that is characterized by polyostotic fibrous dysplasia, precocious puberty, and café-au-lait spots and has material basis in spontaneous post zygotic missense mutation at ARG201 or Gln227 of the GNAS gene during embryogenesis.
Identifier: DOID:1858
Synonyms: Albright's disease; Albright's disease of bone; Albright's syndrome; Albright's syndrome with precocious puberty; Albright-Mccune-Sternberg syndrome; Albright-Sternberg syndrome
Parent terms: is a autosomal genetic disease; is a syndrome; is a Fibrous Dysplasia of Bone
